Transcription factor: OSR2 (odd-skipped related transciption factor 2)
Species: Homo sapiens
Database: ChEA3 tissue library, breast
Content: genes co-expressed with the factor in samples of this tissue

Co-expressed genes (300):
BCAS3, TBX2, SULF2, KRT18, PSMD6, APPBP2, USP32, HEATR6, SMARCD2, DSCAM, ADRA2C, TRIM37, PPM1D, PRPF6, NRCAM, ZNRF1, NCOA3, FAM120AOS, RPS6KB1, ADAMTS19, FBP1, PRMT6, ATP9A, CXXC5, CACNG4,
ISOC1, GFRA1, HIPK1, KRT8, TMEM64, GNA14, TLK2, FTSJ3, SLC9A2, LSM14B, NECAB1, SYTL2, UPK2, SPTSSB, NELFCD, ZSWIM5, ZNF217, RXRA, DYNLL2, ALDH5A1, VAPB, CLDN9, DHX40, SYTL5, EEF1A2,
NR2F2, WWOX, SULT2B1, SDK1, SLC7A2, GID8, CERS2, PRICKLE2, MYO5C, ZNF512B, ZNF75D, FOXA1, GPER1, LPCAT1, ZNF687, ZFP1, TUBD1, B3GALNT1, MREG, SEMA4C, HMGCLL1, ZNF572, DIDO1, MED13, HENMT1,
UGDH, CDC50B, NRBP1, CCDC170, RHOBTB3, INTS2, TMEM150C, ADCY1, CA4, NMD3, MSX2, RNF223, PLPPR5, METRNL, THOC7, GRB2, YTHDF1, CLTC, GNAS, C17orf58, MAZ, HMGN1, SHROOM2, LMBR1, NOC2LP1,
EPHA7, CSDE1, DCAF7, LRRC37A16P, GPD1L, SKIC8, CEP15, TRIQK, H3-3B, PIAS3, EML1, TBC1D30, BMP7, LYPD1, SIN3A, BCAS2, HCN2, SH3BP5, ZMYND11, TANC2, CALCR, RAB22A, SPATA2, NPEPL1, PCDHA7,
PPP1R3D, RP11-382A20.3, SPPL2A, DCDC2, BRIP1, TRAFD1, EMP2, LARGE1, TMEM205, RAB15, VTI1B, KIF22, PPP1R13B, GET4, STRADA, CUX1, PCDHA11, TSEN54, SMIM14, G6PD, NRAS, DCLRE1B, LLGL2, TOP2B, PDE8A,
STRBP, CHD6, SOX2, STARD10, ABAT, ANXA9, EPB41L5, GRHL2, COIL, LGALS3, SYT10, UCK1, RPL30, AP4B1, AP1M2, TDRKH, SGCG, PSMC5, DIP2C, CCDC47, DNPEP, SMG8, BOD1, SEPHS2, PCDHA6,
CELSR2, TACO1, SUPT4H1, CNNM4, PPDPF, FLVCR2, FLYWCH2, PRRT3, ZDHHC12, CDH1, THEM6, ZNF48, KDM5B, MYH14, RNF139, IRS1, TDH, PPP4C, HTR1E, ALG1L1P, CYB561, SPOPL, MB21D2, SACK1B, SETDB1,
KLHL36, DPP3, ATXN7L3B, SUMO3, N4BP3, IL17D, VSIG10, MTMR4, PFDN4, EIF4B, TSPYL1, TCFL5, FREM2, DDX42, ATMIN, PRKAR1A, PPM1H, TAF4, DYNC2I2, CH507-9B2.3, PLCB1, KRT80, ULK1, CBFA2T3, GREB1,
IPO4, EEIG2, RP3-382I10.7, LDOC1, TM7SF2, PI4KB, PCDHAC2, TRAPPC6A, PIERCE1, AMIGO1, AC240274.1, TPTE, SIKE1, PCDHA13, ZNF12, NOMO3, TFAP2C, LOC401913, IREB2, RAD51C, E2F6, CABLES2, UBFD1, CYB561D1, DDX43,
GTF2IP4, SLC35A1, FAM174B, GMEB2, ADRM1, PLEKHF2, SKA2, RET, LEO1, KRT18P28, MRPL10, PIK3R3, LIN7A, MSI2, HS6ST3, DTNA, RBAK, MEX3B, DCPH1, CDKN1B, TMEM164, BOLA1, NGRN, ACSS3, EEIG1,
TRPM7, RPS17, BAMBI, TLE1, SLC25A24, PALM3, RMND5B, KICS2, MEIS3P1, TARBP2, CTCF, TSPAN15, SLC24A3, ZDHHC20, ZNF433, EPCAM, TRMT2B, H2BC20P, DBNDD1, PCDHB3, OSBPL2, PRPF3, TUBA5P, STX16, ANGEL1
